# pyridoxal kinase activity

Organism: Macaca mulatta
Source: Gene Ontology annotations
Aspect: molecular function
Evidence codes: IBA biological aspect of ancestor; IEA electronic annotation

Catalysis of the reaction: ATP + pyridoxal = ADP + pyridoxal 5'-phosphate.

Genes annotated directly (1):
- PDXK (pyridoxal kinase): enables, IEA; IBA

Identifier: GO:0008478
Parent terms: is a kinase activity; is a phosphotransferase activity, alcohol group as acceptor
